microRNA set: intracellular cAMP-activated cation channel activity (GO:0005222)
Species: Rattus norvegicus
Database: miEAA, GO Annotations indirect mature

microRNAs (2):
rno-miR-133a-3p, rno-miR-1-3p
